Organism: Homo sapiens
Source: Gene Ontology annotations
Aspect: biological process
Evidence codes: IEA electronic annotation; IMP mutant phenotype; ISS sequence or structural similarity; TAS traceable author statement

Genes annotated directly (14):
- CREBBP (CREB binding lysine acetyltransferase): involved in, TAS PMID:11001584
- ECE1 (endothelin converting enzyme 1): involved in, IMP PMID:9915973
- GLI3 (GLI family zinc finger 3): involved in, TAS PMID:11001584
- HDAC2 (histone deacetylase 2): involved in, ISS PMID:21093383
- IHH (Indian hedgehog signaling molecule): involved in, IMP PMID:17889828
- INTU (inturned planar cell polarity protein): involved in, IMP PMID:27158779
- MAP3K20 (mitogen-activated protein kinase kinase kinase 20): involved in, IMP PMID:26755636; IEA
- NOG (noggin): involved in, IMP PMID:10080184
- OSR2 (odd-skipped related transciption factor 2): involved in, ISS
- SALL1 (spalt like transcription factor 1): involved in, IMP PMID:18280297; IEA
- TBX3 (T-box transcription factor 3): involved in, IMP PMID:12116211; IMP PMID:9207801
- TWIST1 (twist family bHLH transcription factor 1): involved in, TAS PMID:11001584
- WDPCP (WD repeat containing planar cell polarity effector): involved in, IMP PMID:27158779
- WNT7A (Wnt family member 7A): involved in, IMP PMID:16826533

Genes annotated directly: involved in, IEA (4):
- PRICKLE1 (prickle planar cell polarity protein 1)
- ZBTB16 (zinc finger and BTB domain containing 16)
- SMAD4 (SMAD family member 4)
- TMEM107 (transmembrane protein 107)

Genes annotated directly: involved in, ISS; IEA (4):
HDAC1 OSR1 SHH TBX2

Further genes annotated to more specific terms (1):
- MSX1 (msh homeobox 1)

GO term: embryonic digit morphogenesis
The process, occurring in the embryo, by which the anatomical structures of the digit are generated and organized. A digit is one of the terminal divisions of an appendage, such as a finger or toe.
Identifier: GO:0042733
Parent terms: is a embryonic morphogenesis; part of embryonic limb morphogenesis
Child terms with annotated genes: embryonic nail plate morphogenesis (2)
